BHC110 complex
Homo sapiens, Harmonizome dataset CORUM Protein Complexes

Link: http://mips.helmholtz-muenchen.de/genre/proj/corum/complexdetails.html?id=1492
Set type: protein complex
Association: protein-protein complex associations from curated complexes
Measurement: association by literature curation

Genes (10):
HMG20B, PHF21A, KDM1A, ZNF516, ZMYM2, HDAC2, GSE1, RCOR1, HDAC1, ZNF217
